# regulation of timing of neuron differentiation (GO:0060164)

Organism: Mus musculus
Source: miEAA, GO Annotations indirect mature

microRNAs (7):
- mmu-let-7b-5p
- mmu-miR-146a-5p
- mmu-miR-1a-3p
- mmu-miR-21a-5p
- mmu-miR-23b-3p
- mmu-miR-7b-5p
- mmu-miR-9-5p
